Organism: Drosophila melanogaster
Source: FlyEnrichr library GO Biological Process GeneRIF Predicted zscore
Set type: genes predicted for the term from their co-expression with genes already linked to it

Genes (70):
- Acf (ATP-dependent chromatin assembly factor large subunit)
- Arp2 (Actin-related protein 2)
- asp (abnormal spindle)
- BicD (Bicaudal D)
- bin3 (bicoid-interacting protein 3)
- Blm (Bloom syndrome helicase)
- Brca2 (BRCA2, DNA repair associated)
- Capr (Caprin)
- Cenp-C (Centromeric protein-C)
- CG6927 (uncharacterized protein)
- Chd1 (Chromodomain-helicase-DNA-binding protein 1)
- Cpsf73 (Cleavage and polyadenylation specificity factor 73)
- CycD (Cyclin D)
- dco (discs overgrown)
- Dcr-1 (Dicer-1)
- del (deadlock)
- Duox (Dual oxidase)
- dx (deltex)
- eIF4E1 (eukaryotic translation initiation factor 4E1)
- elg1 (enhanced level of genomic instability 1)
- Etl1 (Etl1)
- G9a (G9a)
- Girdin (girdin)
- Grip71 (Grip71)
- Grip84 (Gamma-tubulin ring protein 84)
- grp (grapes)
- gwl (greatwall)
- Hira (hira)
- hop (hopscotch)
- Larp7 (La related protein 7)
- lok (loki)
- Mcm2 (Minichromosome maintenance 2)
- msk (moleskin)
- msl-1 (male-specific lethal 1)
- mus101 (mutagen-sensitive 101)
- Naa15-16 (N(alpha)-acetyltransferase 15/16)
- Nap1 (Nucleosome assembly protein 1)
- Nbr (Nibbler)
- nito (spenito)
- Nup154 (Nucleoporin 154kD)
- Nup358 (Nucleoporin 358kD)
- otu (ovarian tumor)
- pds5 (precocious dissociation of sisters 5)
- pelo (pelota)
- PolD1 (DNA polymerase delta subunit 1)
- PolG1 (DNA polymerase gamma subunit 1)
- PolH (DNA polymerase eta)
- POSH (Plenty of SH3s)
- Prat (Phosphoribosylamidotransferase)
- Ranbp21 (Ranbp21)
- raptor (raptor)
- Rbf (Retinoblastoma-family protein)
- rictor (rapamycin-insensitive companion of Tor)
- rig (rigor mortis)
- Rme-8 (Receptor mediated endocytosis 8)
- rod (rough deal)
- Sas-4 (Spindle assembly abnormal 4)
- spd-2 (spindle defective 2)
- srl (spargel)
- ssp2 (short spindle 2)
- stc (shuttle craft)
- Sym (Symplekin)
- TppII (Tripeptidyl-peptidase II)
- Tudor-SN (Tudor staphylococcal nuclease)
- Uba1 (Ubiquitin activating enzyme 1)
- usp (ultraspiracle)
- Usp5 (Ubiquitin specific protease 5)
- vig2 (vig2)
- woc (without children)
- yem (yemanuclein)

Gene list: pole cell development (GO:0007277)
